potassium ion transmembrane transport
Caenorhabditis elegans, Gene Ontology annotations

A process in which a potassium ion is transported from one side of a membrane to the other.

Identifier: GO:0071805
Synonyms: potassium ion membrane transport
Parent terms: is a potassium ion transport; is a monoatomic cation transmembrane transport
Child terms with annotated genes: potassium ion export across plasma membrane (2); potassium ion import across plasma membrane (11)
Aspect: biological process
Evidence codes: IBA biological aspect of ancestor; IDA direct assay; IEA electronic annotation

Genes annotated directly (3):
- shk-1 (Potassium voltage-gated channel protein shk-1): involved in, IDA PMID:16899454; IBA
- kcc-1 (K+/Cl-Cotransporter;Solute carrier family 12 member 6): involved in, IDA PMID:9755127; IBA
- exp-2 (BTB domain-containing protein): involved in, IDA PMID:10632580; IBA

Genes annotated directly: involved in, IBA (31):
- B0303.11 (Solute carrier family 12 protein B0303.11)
- egl-2 (Potassium voltage-gated channel protein eag)
- egl-36 (Potassium voltage-gated channel protein egl-36)
- F10E7.9 (Amino acid permease/ SLC12A domain-containing protein)
- kcc-2 (K+/Cl-Cotransporter)
- kcc-3 (Amino acid permease;Potassium/chloride cotransporter 3)
- kcnl-1 (Calmodulin-binding domain-containing protein)
- kcnl-2 (Calmodulin-binding domain-containing protein)
- kcnl-3 (Small conductance calcium-activated potassium channel-like protein 3)
- kcnl-4 (Calmodulin-binding domain-containing protein)
- kqt-1 (Potassium voltage-gated channel subfamily KQT member 5)
- kvs-1 (BTB domain-containing protein)
- kvs-2 (BTB domain-containing protein)
- kvs-3 (BTB domain-containing protein)
- kvs-4 (BTB domain-containing protein;putative voltage-gated potassium channel subunit kvs-4)
- kvs-5 (BTB domain-containing protein)
- nhx-1 (Sodium/hydrogen exchanger)
- nhx-2 (Na(+)/H(+) exchanger protein 2)
- nhx-3 (putative Na(+)/H(+) antiporter nhx-3)
- nhx-5 (Sodium/hydrogen exchanger)
- nhx-6 (Sodium/hydrogen exchanger)
- nhx-9 (putative Na(+)/H(+) antiporter nhx-9)
- nkcc-1 (Solute carrier family 12 member 1;Solute carrier family 12 member 9)
- pbo-4 (Na(+)/H(+) exchanger protein 7)
- shl-1 (BTB domain-containing protein)
- shw-1 (BTB domain-containing protein)
- shw-3 (BTB domain-containing protein)
- slo-1 (BK channel;Calcium-activated potassium channel slo-1)
- slo-2 (RCK N-terminal domain-containing protein)
- T04B8.5 (Solute carrier family 12 member 9)
- unc-103 (Cyclic nucleotide-binding domain-containing protein;Potassium voltage-gated channel unc-103)

Genes annotated directly: involved in, IEA; IBA (48):
- twk-49 (Potassium channel domain-containing protein)
- twk-34 (Potassium channel domain-containing protein)
- twk-43 (Potassium channel domain-containing protein)
- twk-1 (Potassium channel domain-containing protein)
- twk-18 (TWiK family of potassium channels protein 18)
- tric-1B.1 (Trimeric intracellular cation channel type 1B.1)
- twk-8 (Potassium channel domain-containing protein)
- twk-37 (Potassium channel domain-containing protein)
- twk-29 (Potassium channel domain-containing protein)
- twk-42 (Potassium channel domain-containing protein)
- twk-12 (TWiK family of potassium channels protein 12)
- twk-45 (Potassium channel domain-containing protein)
- twk-13 (Potassium channel domain-containing protein)
- twk-11 (Potassium channel domain-containing protein)
- twk-22 (Potassium channel domain-containing protein)
- twk-30 (Fibronectin type-III domain-containing protein)
- twk-2 (Potassium channel domain-containing protein)
- twk-28 (Potassium channel domain-containing protein)
- twk-23 (Potassium channel domain-containing protein)
- twk-6 (Potassium channel domain-containing protein)
- twk-40 (Potassium channel domain-containing protein)
- twk-35 (Potassium channel domain-containing protein)
- twk-32 (Fibronectin type-III domain-containing protein)
- sup-9 (Two pore potassium channel protein sup-9)
- twk-5 (Potassium channel domain-containing protein)
- twk-21 (Potassium channel domain-containing protein)
- twk-44 (Potassium channel domain-containing protein)
- twk-4 (Potassium channel domain-containing protein)
- twk-31 (Potassium channel domain-containing protein)
- twk-14 (Potassium channel domain-containing protein)
- twk-3 (Potassium channel domain-containing protein)
- twk-26 (Potassium channel domain-containing protein)
- twk-39 (Potassium channel domain-containing protein)
- tric-1B.2 (Trimeric intracellular cation channel type 1B.2)
- twk-9 (Potassium channel domain-containing protein;TWiK family of potassium channels protein 9)
- unc-58 (Potassium channel domain-containing protein;Uncoordinated protein 58)
- twk-36 (Potassium channel domain-containing protein)
- twk-10 (Potassium channel domain-containing protein)
- twk-7 (TWiK family of potassium channels protein 7)
- twk-46 (Two pore potassium channel protein sup-9)
- egl-23 (Potassium channel domain-containing protein)
- twk-16 (Potassium channel domain-containing protein)
- twk-25 (Potassium channel domain-containing protein)
- twk-47 (Potassium channel domain-containing protein)
- twk-48 (Potassium channel domain-containing protein)
- twk-33 (Potassium channel domain-containing protein)
- B0310.1 (uncharacterized protein)
- twk-24 (Potassium channel domain-containing protein)

Genes annotated directly: involved in, IEA (4):
ncx-5, ncx-4, tax-4, unc-36

Further genes annotated to more specific terms (13):
- catp-1 (Cation-transporting P-type ATPase N-terminal domain-containing protein)
- catp-2 (Cation-transporting P-type ATPase N-terminal domain-containing protein)
- catp-3 (Cation-transporting P-type ATPase N-terminal domain-containing protein)
- catp-4 (Sodium/potassium-transporting ATPase subunit alpha)
- eat-6 (Sodium/potassium-transporting ATPase subunit alpha)
- irk-1 (Inward rectifier potassium channel irk-1)
- irk-2 (Inward rectifier potassium channel irk-1)
- irk-3 (IRK_C domain-containing protein;Inward rectifier potassium channel C-terminal domain-containing protein)
- kqt-2 (Ion transport domain-containing protein)
- kqt-3 (Potassium voltage-gated channel subfamily KQT member 1)
- nkb-1 (Sodium/potassium-transporting ATPase subunit beta-1)
- nkb-2 (Sodium/potassium-transporting ATPase subunit beta)
- nkb-3 (Sodium/potassium-transporting ATPase subunit beta;putative sodium/potassium-transporting ATPase subunit beta-3)
